Organism: Mus musculus
Source: miEAA, GO Annotations indirect mature

microRNAs (8):
- mmu-miR-467f
- mmu-miR-691
- mmu-miR-500-3p
- mmu-miR-501-3p
- mmu-miR-466f-3p
- mmu-miR-875-3p
- mmu-miR-1930-5p
- mmu-miR-697

microRNA set: RNA N6-methyladenosine methyltransferase complex (GO:0036396)
